# positive regulation of pre-miRNA processing (GO:2000633)

Organism: Mus musculus
Source: miEAA, GO Annotations indirect mature

microRNAs (9):
mmu-miR-876-5p, mmu-miR-1195, mmu-miR-709, mmu-miR-511-5p, mmu-miR-1199-5p, mmu-miR-532-5p, mmu-miR-3089-5p, mmu-miR-298-5p, mmu-miR-223-3p
